Organism: Rattus norvegicus
Source: miEAA, GO Annotations indirect mature

microRNAs (4):
rno-miR-1-3p, rno-miR-15b-5p, rno-miR-16-5p, rno-miR-34a-5p

microRNA set: positive regulation of developmental pigmentation (GO:0048087)
